microRNA set: secondary active organic cation transmembrane transporter activity (GO:0008513)
Species: Homo sapiens
Database: miEAA, GO Annotations indirect mature

microRNAs (8):
- hsa-miR-362-3p
- hsa-miR-6755-3p
- hsa-miR-8485
- hsa-miR-603
- hsa-miR-4789-3p
- hsa-miR-329-3p
- hsa-miR-6879-3p
- hsa-miR-3941
